GOBP_NON_PROTEINOGENIC_AMINO_ACID_CATABOLIC_PROCESS
Mus musculus, MSigDB 2026.2.Mm, GO biological process

non-proteinogenic amino acid catabolic process

Exact source: GO:0170044

Members (16):
Aldh5a1, Aldh6a1, Prodh2, Abat, Cbs, Dao, Ass1, Hnf4a, Blmh, Otc, Hoga1, Ddo, Mtrr, Got2, Oaz1, Aldh4a1
